Organism: Homo sapiens
Source: Enrichr library DisGeNET
Set type: genes associated with a disease
Resource: https://www.disgenet.org

Genes (59):
NCAM1, OSM, ANGPT1, CRISP2, SMARCE1, KRIT1, PRSS55, TLR4, CAMKMT, RN7SL263P, RABGEF1, CYP2B6, CCM2, F3, ACE2, MAPK3, SPZ1, TP53, PRRT2, MT-CO2, MAPK1, MAP3K3, GLI3, ITGB1BP1, CD58,
RAP1B, HEG1, VEGFA, CALM3, RAP1A, ZPLD1, VIM, THBS1, TERF2IP, PTGS2, CALM1, SERPINI1, PCP4, PTEN, IL6, TM7SF2, SLC2A1, PDCD10, KLF4, PECAM1, ICAM1, EPHB2, CEACAM5, TSC2, KLF2,
CALM2, ULK1, HP, OCLN, CTTN, CLDN5, DLL4, CALB2, MSH2

Gene list: Cavernous Hemangioma of Brain
